# response to oxygen radical

Organism: Bos taurus
Source: Gene Ontology annotations
Aspect: biological process
Evidence codes: TAS traceable author statement

Any process that results in a change in state or activity of a cell or an organism (in terms of movement, secretion, enzyme production, gene expression, etc.) as a result of an oxygen radical stimulus. An oxygen radical is any oxygen species that carries a free electron; examples include hydroxyl radicals and the superoxide anion.

Genes annotated directly (1):
- TXNRD2 (thioredoxin reductase 2): involved in, TAS PMID:10447675

Further genes annotated to more specific terms (14):
ADPRS, APOA4, CCS, CYGB, F1MNQ4, MB, MT3, NQO1, PARK7, PRDX1, PRDX2, SOD1, SOD2, SOD3

Identifier: GO:0000305
Parent terms: is a response to reactive oxygen species
Child terms with annotated genes: response to superoxide (14); cellular response to oxygen radical (14)
